# Sin3-type complex (GO:0070822)

Organism: Drosophila melanogaster
Source: FlyEnrichr library GO Cellular Component 2018
Set type: genes annotated to a Gene Ontology cellular component

Genes (13):
- Bin1 (Bicoid interacting protein 1)
- Brms1 (BRMS1 transcriptional repressor)
- Caf1-55 (Chromatin assembly factor 1, p55 subunit)
- CG14220 (uncharacterized protein)
- CG15356 (uncharacterized protein)
- CG3815 (uncharacterized protein)
- CG44774 (uncharacterized protein)
- CG7379 (uncharacterized protein)
- HDAC1 (Histone deacetylase 1)
- htk (hat-trick)
- Kdm5 (Lysine demethylase 5)
- Sap130 (Sin3A-associated protein 130)
- Sin3A (Sin3A)
